Organism: Homo sapiens
Source: Harmonizome dataset PFOCR Pathway Figure Associations 2024
Set type: pathway
Association: protein-pathway associations extracted from figures in published literature
Measurement: association by literature curation

Genes (7):
- PTGIR (prostaglandin I2 receptor)
- AVP (arginine vasopressin)
- CAD (carbamoyl-phosphate synthetase 2, aspartate transcarbamylase, and dihydroorotase)
- ADM (adrenomedullin)
- EDNRA (endothelin receptor type A)
- CNP (2',3'-cyclic nucleotide 3' phosphodiesterase)
- RHOA (ras homolog family member A)

Gene set: PMC10870461__F16
Signal pathways related to CALD1 mapped by KEGG database (Pathway Figure Optical Character Recognition, )
Study: PMC10870461
Link: https://pfocr.wikipathways.org/figures/PMC10870461__F16.html
